oxidative single-stranded RNA demethylation (GO:0035553)
Homo sapiens, miEAA, GO Annotations indirect mature

microRNAs (103):
hsa-miR-4266 hsa-miR-6733-5p hsa-miR-5196-5p hsa-miR-4747-5p hsa-miR-887-5p hsa-miR-4795-5p hsa-miR-6780a-5p hsa-miR-30c-2-3p hsa-miR-4435 hsa-miR-7515 hsa-miR-6076 hsa-miR-4434 hsa-miR-6770-5p hsa-miR-7150 hsa-miR-6788-5p hsa-miR-4773 hsa-miR-30c-1-3p hsa-miR-3148 hsa-miR-8063 hsa-miR-8060 hsa-miR-5701 hsa-miR-127-5p hsa-miR-7977 hsa-miR-6731-5p hsa-miR-5703
hsa-miR-4695-5p hsa-miR-96-5p hsa-miR-3154 hsa-miR-766-5p hsa-miR-6134 hsa-miR-665 hsa-miR-4768-5p hsa-miR-6840-3p hsa-miR-4732-5p hsa-miR-3689c hsa-miR-3680-3p hsa-miR-30b-3p hsa-miR-6833-3p hsa-miR-5002-5p hsa-miR-6806-3p hsa-miR-6832-5p hsa-miR-4726-3p hsa-miR-1207-5p hsa-miR-3202 hsa-miR-4768-3p hsa-miR-4516 hsa-miR-450a-1-3p hsa-miR-1225-3p hsa-miR-942-5p hsa-miR-4736
hsa-let-7b-5p hsa-miR-193b-3p hsa-miR-3122 hsa-miR-4763-3p hsa-miR-484 hsa-miR-615-3p hsa-miR-5681a hsa-miR-3689b-3p hsa-miR-376a-5p hsa-miR-125a-3p hsa-miR-607 hsa-miR-3153 hsa-miR-4666b hsa-miR-656-3p hsa-miR-3665 hsa-miR-8061 hsa-miR-1277-5p hsa-miR-6779-5p hsa-miR-6513-5p hsa-miR-4779 hsa-miR-4531 hsa-miR-6797-3p hsa-miR-4722-5p hsa-miR-1915-3p hsa-miR-3674
hsa-miR-609 hsa-miR-6807-5p hsa-miR-6739-5p hsa-miR-3190-5p hsa-miR-4738-5p hsa-miR-3913-5p hsa-miR-4760-5p hsa-miR-4698 hsa-miR-9500 hsa-miR-1273h-5p hsa-miR-92a-3p hsa-miR-6764-5p hsa-miR-6878-5p hsa-miR-193a-3p hsa-miR-659-3p hsa-miR-1233-3p hsa-miR-6886-5p hsa-miR-2278 hsa-miR-1253 hsa-miR-5011-3p hsa-miR-29b-2-5p hsa-miR-6873-3p hsa-miR-3928-5p hsa-miR-3689a-3p hsa-miR-651-3p
hsa-miR-5584-5p hsa-miR-8085 hsa-miR-4641
